GOBP_INTRACELLULAR_COPPER_ION_HOMEOSTASIS
Homo sapiens, MSigDB 2026.2.Hs, GO biological process

intracellular copper ion homeostasis

Exact source: GO:0006878

Members (14):
CP, ATP7B, ATP7A, APP, ATOX1, COX19, ANKRD9, SCO2, SCO1, ABCB6, MT2A, CCDC22, PRNP, ARF1
